C11orf52
Homo sapiens, miEAA, miRTarBase mature

microRNAs (2):
hsa-miR-335-5p, hsa-let-7b-5p
